Organism: Homo sapiens
Source: miEAA, NPInter mature

microRNAs (7):
hsa-miR-196a-3p hsa-miR-30d-3p hsa-miR-93-3p hsa-miR-30c-1-3p hsa-miR-30a-3p hsa-miR-30e-3p hsa-miR-30b-3p

microRNA set: CLN8
